Organism: Macaca mulatta
Source: Gene Ontology annotations
Aspect: biological process
Evidence codes: IBA biological aspect of ancestor; IEA electronic annotation

Genes annotated directly (3):
- GRPR (gastrin releasing peptide receptor): involved in, IEA
- DRD2 (dopamine receptor D2): involved in, IEA
- GRP (gastrin releasing peptide): involved in, IBA; IEA

GO term: positive regulation of behavioral fear response
Any process that activates or increases the frequency, rate or extent of behavioral fear response.
Identifier: GO:2000987
Synonyms: positive regulation of behavioural fear response
Parent terms: is a positive regulation of defense response; is a positive regulation of behavior; is a positive regulation of fear response; is a regulation of behavioral fear response
Regulates: positively regulates behavioral fear response
